NORNICOTINE
Homo sapiens, Probes & Drugs

Targets (16):
- CHRNA1 (cholinergic receptor nicotinic alpha 1 subunit): biochemical pActivity 6.76
- CHRNA10 (cholinergic receptor nicotinic alpha 10 subunit): biochemical pActivity 7.1
- CHRNA2 (cholinergic receptor nicotinic alpha 2 subunit): biochemical pActivity 7.1
- CHRNA3 (cholinergic receptor nicotinic alpha 3 subunit): biochemical pActivity 7.1
- CHRNA4 (cholinergic receptor nicotinic alpha 4 subunit): biochemical pActivity 7.1
- CHRNA5 (cholinergic receptor nicotinic alpha 5 subunit): biochemical pActivity 7.1
- CHRNA6 (cholinergic receptor nicotinic alpha 6 subunit): biochemical pActivity 7.1
- CHRNA7 (cholinergic receptor nicotinic alpha 7 subunit): biochemical pActivity 7.1
- CHRNA9 (cholinergic receptor nicotinic alpha 9 subunit): biochemical pActivity 7.1
- CHRNB1 (cholinergic receptor nicotinic beta 1 subunit): biochemical pActivity 6.76
- CHRNB2 (cholinergic receptor nicotinic beta 2 subunit): biochemical pActivity 7.1
- CHRNB3 (cholinergic receptor nicotinic beta 3 subunit): biochemical pActivity 7.1
- CHRNB4 (cholinergic receptor nicotinic beta 4 subunit): biochemical pActivity 7.1
- CHRND (cholinergic receptor nicotinic delta subunit): biochemical pActivity 6.76
- CHRNG (cholinergic receptor nicotinic gamma subunit): biochemical pActivity 6.76
- NACHRALPHA5: biochemical pActivity 5.06
